Organism: Canis lupus familiaris
Source: Gene Ontology annotations
Aspect: molecular function
Evidence codes: IBA biological aspect of ancestor; IEA electronic annotation

Genes annotated directly (1):
- GBP1 (guanylate binding protein 1): enables, IEA

Genes annotated directly: enables, IBA; IEA (8):
ENTPD1, ENTPD2, ENTPD3, ENTPD4, ENTPD5, ENTPD6, ENTPD7, ENTPD8

GO term: GDP phosphatase activity
Catalysis of the reaction: GDP + H2O = GMP + phosphate.
Identifier: GO:0004382
Synonyms: guanosine diphosphatase activity; guanosine-diphosphatase activity
Parent terms: is a nucleoside diphosphate phosphatase activity
